# PMC2567989-1471-2407-8-277-S1.xls-FNAB-FOS-14probes-Symbol FOS

Organism: Homo sapiens
Source: Enrichr library Rummagene transcription factors
Set type: gene sets mined from supplementary tables of open-access papers
Resource: https://rummagene.com/

Genes (12):
AKAP13, CDC42, COX7A2, COX7A2P2, CSRP2, CSTA, FOS, MEF2C, SAT1, SLC25A20, UBE2Q2, VMP1

Study: PMC2567989
